Organism: Rattus norvegicus
Source: Gene Ontology annotations
Aspect: molecular function
Evidence codes: IDA direct assay; ISO sequence orthology

Genes annotated directly (2):
- Khps1a (sphk1a antisense transcript): enables, IDA (has input UniProtKB:Q5RJS0; part of positive regulation of transcription by RNA polymerase II; part of chromatin organization; has input Sphk1) PMID:26590717; IDA (part of positive regulation of transcription by RNA polymerase II; part of chromatin organization) PMID:26590717
- Meg3 (maternally expressed 3): enables, ISO

GO term: dsDNA-RNA triple helix-forming chromatin adaptor activity
A chromatin-protein adaptor activity that bridges dsDNA and chromatin proteins to bring regions of a chromosome in proximity. The DNA:DNA:RNA triple-helical structure is formed non-Watson-Crick base-pairing.
Identifier: GO:0141180
Parent terms: is a chromatin-protein adaptor activity; is a sequence-specific double-stranded DNA binding
